PRPH (Homo sapiens): relations recorded in MSigDB transcription factor motif sets

PRPH has its expression controlled by CDX2; KLF12; MAZ; MYOD1; PAX4; TCF3; TFAP2A; ZEB1.